aerobic respiration
Macaca mulatta, Gene Ontology annotations

The enzymatic release of energy from inorganic and organic compounds (especially carbohydrates and fats) which requires oxygen as the terminal electron acceptor.

Identifier: GO:0009060
Parent terms: is a cellular respiration
Child terms with annotated genes: pyruvate decarboxylation to acetyl-CoA (7); glycolytic process (37); tricarboxylic acid cycle (26); oxidative phosphorylation (89); aerobic electron transport chain (65)
Aspect: biological process
Evidence codes: IBA biological aspect of ancestor; IEA electronic annotation

Genes annotated directly (4):
- COX1 (cytochrome c oxidase subunit I): involved in, IBA; IEA
- MTFR1 (mitochondrial fission regulator 1): involved in, IEA; IBA
- MTFR1L (mitochondrial fission regulator 1 like): involved in, IEA; IBA
- MTFR2 (mitochondrial fission regulator 2): involved in, IEA; IBA

Genes annotated directly: involved in, IEA (6):
ATP5F1D, MDH2, MFN2, OXA1L, PDHX, SIRT3

Genes annotated directly: involved in, IBA (5):
A0A5F8AHJ1, ND1, ND4, NDUFS7, SDHB

Further genes annotated to more specific terms (143):
A0A1D5R147, A0A1D5RE69, A0A1D5RG69, A0A5F7Z7D4, A0A5F7ZJ50, A0A5F7ZTZ8, A0A5F8AJS7, A0A5F8AKN5, A0A5K1VQ37, ACO2, ADPGK, ALDOA, ALDOB, ALDOC, ATP5F1A, ATP5F1B, ATP5F1C, ATP5F1E, ATP5ME, ATP5MG, ATP5PF, ATP6, ATP8, BPGM, C12H2orf69,
COX2, COX3, COX4I1, COX4I2, COX5A, COX5B, COX6A2, COX6C, COX7A1, COX7A2, COX7A2L, COX7B, COX7B2, COX7C, COX8A, COX8C, CS, CYC1, CYCS, CYTB, DLAT, DLD, DLST, ENO1, ENO2,
ENO3, ENO4, F6ZYK2, F7CRT4, F7G769, F7GMK9, FH, GAPDH, GAPDHS, GCK, GPI, HK1, HK2, HK3, HKDC1, IDH1, IDH2, IDH3A, IDH3B, IDH3G, L2HGDH, LOC694593, LOC696956, LOC696959, LOC700087,
LOC701966, LOC702309, LOC704249, LOC705178, LOC707227, LOC710798, LOC711326, LOC714548, LOC721639, MBD3, MIMS2, MT-CO2, ND2, ND3, ND4L, ND5, NDUFA10, NDUFA11, NDUFA12, NDUFA7, NDUFA8, NDUFB2, NDUFB3, NDUFB6, NDUFB8,
NDUFB9, NDUFC2, NDUFS1, NDUFS2, NDUFS3, NDUFS6, NDUFS8, NDUFV1, NDUFV2, NDUFV3, OGDH, OGDHL, PARP6, PDHA1, PDHA2, PDHB, PFKFB2, PFKL, PFKM, PFKP, PGAM1, PGAM2, pgi, PGK1, PGK2,
PKLR, PKM, SDHA, SDHAF2, SDHC, SDHD, SLC25A51, STOML2, SUCLA2, SUCLG1, SUCLG2, TOPORS, TPI1, UCP2, UQCR11, UQCRB, UQCRH, UQCRQ
